Organism: Homo sapiens
Source: Enrichr library Tabula Sapiens
Set type: marker genes of a cell type
Resource: https://tabula-sapiens-portal.ds.czbiohub.org/

Genes (99):
ACTG1, AKAP9, ARGLU1, ATP5F1E, ATP5ME, AVIL, BMX, CCND1, CD24, CLDN3, COX4I1, COX5B, COX6C, COX7C, EEF1A1, EHF, ELF3, ELOB, EPCAM, FTH1, IL17RB, JUN, KRT18, KRT19, KRT8,
LGALS3, LGALS4, MAP7, MARCKSL1, MT-ATP6, MT-ATP8, MT-CO1, MT-CO2, MT-CO3, MT-CYB, MT-ND1, MT-ND2, MT-ND3, MT-ND4, MT-ND4L, MT-ND5, MYL6, POU2F3, PPDPF, PRSS3, PSTPIP2, PTMA, RAB11FIP1, RASSF6, RPL10A,
RPL11, RPL12, RPL13A, RPL15, RPL18, RPL18A, RPL19, RPL27A, RPL28, RPL29, RPL31, RPL32, RPL34, RPL35, RPL35A, RPL36, RPL37, RPL37A, RPL38, RPL39, RPL41, RPL6, RPL8, RPLP1, RPLP2,
RPS11, RPS14, RPS15, RPS18, RPS19, RPS2, RPS21, RPS24, RPS27, RPS28, RPS29, RPS6, RPS8, RPS9, S100A10, S100A6, SERF2, SH2D6, TFF3, TMSB10, TMSB4X, TPM1, TPT1, TRPM5

Gene set: Large Intestine-intestinal Tuft Cell
